Transcription factor: Neurod1 (neurogenic differentiation 1) (part 3 of 3)
Species: Mus musculus
Database: UniBind robust binding sites
Method: ChIP-seq peaks with a well-placed motif match, within 1000 bases of a transcription start site; from most of the collection's experiments

Genes with a site, most supported first, continued:
Pigo, Stoml2, Atosb, ENSMUSG00000096974, Rusc2, Tesk1, Arhgef39, Tln1, Creb3, Hint2, Fam221b, Tmem8b, Glipr2, Ccin, Clta, Rnf38, Melk, Zbtb5, 1700055D18Rik, Tomm5, Exosc3, Dcaf10, Aldh1b1, Tdrd7, Tmod1,
Xpa, Anp32b, Nans, Trim14, Gm16731, Tbc1d2, Anks6, Galnt12, Tgfbr1, Alg2, Sec61b, Nr4a3, Stx17, Tex10, Plppr1, Zfp189, Mrpl50, Pgap4, Abca1, Slc44a1, Fsd1l, Fktn, Tmem38b, Zfp462, ENSMUSG00000085020,
Ctnnal1, Tmem245, Epb41l4b, Gm12530, ENSMUSG00000085654, Txn1, Ecpas, Zkscan16, Dnajc25, ENSMUSG00000092345, Gng10, Susd1, E130308A19Rik, Inip, Gm12543, Slc31a2, Alad, Col27a1, Tex53, Trim32, Megf9, Gm11228, Tle1, C630043F03Rik, Kdm4c,
ENSMUSG00000085482, Ptprd, ENSMUSG00000092661, Zdhhc21, Cer1, Ttc39b, Snapc3, Psip1, Cntln, Sh3gl2, Haus6, Plin2, Acer2, Slc24a2, Mllt3, Gm12631, Focad, Gm13273, Klhl9, Gm26566, Gm49890, Cdkn2a, Cdkn2b, Gm12608, ENSMUSG00000098669,
Dmrta1, Elavl2, Tusc1, Plaa, Mysm1, ENSMUSG00000086251, Jun, Junos, Fggy, Hook1, 9530080O11Rik, ENSMUSG00000085710, Tm2d1, ENSMUSG00000088548, Patj, Usp1, Dock7, Gm12682, Itgb3bp, Pgm1, Ror1, Jak1, E130102H24Rik, Dnajc6, Pde4b,
Sgip1, Mier1, Dnai4, Slc35d1, Oma1, Gm37253, Usp24, Dhcr24, Ttc22, Acot11, Gm12802, Dio1, Yipf1, Ndc1, Gm12899, Lrp8, Lrp8os3, Lrp8os2, Magoh, Czib, Cpt2, Scp2, Zyg11a, Zyg11b, Coa7,
Cc2d1b, Gm12743, Zfyve9, Nrdc, Osbpl9, Ttc39a, Ttc39aos1, Rnf11, Cdkn2c, Faf1, Elavl4, Gm28864, Foxd2, Foxe3, Cyp4x1, Cyp4x1os, Mob3c, Faah, Nsun4, Lrrc41, Uqcrh, Mast2, Mutyh, Toe1, ENSMUSG00000088845,
Eif2b3, Rps8, Gm26330, Snord55, ENSMUSG00000094405, Eri3, Dmap1, Gm17114, Atp6v0b, St3gal3, Ptprf, Hyi, Elovl1, Ebna1bp2, Cfap57, Slc2a1, ENSMUSG00000086683, Gm12868, P3h1, AU022252, Ybx1, Gm37817, Ccdc30, Ppcs, Zmynd12,
Rimkla, Hivep3, Foxo6, Scmh1, Ctps1, Nfyc, Exo5, Zfp69, Smap2, Cap1, Mycl, Trit1, Ndufs5, Akirin1, Sf3a3, Mtf1, Yrdc, 1110065P20Rik, Maneal, Cdca8, Airim, Gnl2, Zc3h12a, Mnmip1, Thrap3,
Map7d1, Trappc3, Adprs, Ago3, Sfpq, Dlgap3, Smim12, Phc2, Zfp362, Trim62, Ak2, Rnf19b, 1700086P04Rik, Nhsl3, ENSMUSG00000087575, Rbbp4, Zbtb8os, Zbtb8a, Bsdc1, Dcdc2b, Txlna, Ptp4a2, ENSMUSG00000073753, 1700003M07Rik, Pef1,
Srsf4, Epb41, ENSMUSG00000084869, ENSMUSG00000070717, Oprd1, Ythdf2, Gmeb1, ENSMUSG00000077323, Gm28872, Taf12, Snora16a, Snhg12, ENSMUSG00000105911, Rcc1, Snora73a, Snora73b, Snhg3, Med18, Xkr8, Rpa2, Ppp1r8, Stx12, Gm13033, Ahdc1, Gpr3,
Map3k6, Sytl1, Wdtc1, Tent5b, Arid1a, Sh3bgrl3, Cep85, Cnksr1, Zfp593, Fam110d, Pdik1l, Extl1, Pafah2, Stmn1, ENSMUSG00000092812, Paqr7, Mtfr1l, Man1c1, Ldlrap1, Maco1, Tmem50a, Rsrp1, Syf2, Clic4, Rcan3,
Grhl3, Srsf10, Pnrc2, Hmgcl, Gale, Lypla2, Pithd1, Eloa, Gm13009, E2f2, Asap3, Luzp1, Kdm1a, Tex46, Gm12986, Gm22180, Zbtb40, ENSMUSG00000085833, Wnt4, Cdc42, Usp48, Eif4g3, Hp1bp3, Sh2d5, Ddost,
Cda, Mul1, Pla2g2d, Otud3, Rnf186, Tmco4, Micos10, Capzb, Mrto4, Emc1, Iffo2, Aldh4a1, Arhgef10l, Rcc2, 4930515B02Rik, Gm13031, Necap2, Fbxo42, ENSMUSG00000085395, Zbtb17, Ddi2, Tmem51, Tmem51os1, Vps13d, Mfn2,
Mthfr, Clcn6, ENSMUSG00000078494, Agtrap, Mad2l2, Draxin, Fbxo6, Fbxo44, Fbxo2, Disp3, Ubiad1, Exosc10, Srm, Tardbp, Pex14, Cenps, Pgd, Kif1b, Ctnnbip1, Pik3cd, Slc25a33, Gm16188, H6pd, ENSMUSG00000082140, Eno1,
Gm13091, Errfi1, 1700045H11Rik, Park7, Per3, Camta1, Thap3, Klhl21, Gm9768, Zbtb48, Nol9, Tas1r1, Plekhg5, Hes3, Rpl22, A430005L14Rik, Lrrc47, Trp73, Wrap73, Tprg1l, Arhgef16, Ttc34, Tnfrsf14, Ski, Faap20,
Prkcz, Gnb1, Nadk, Mib2, Fndc10, Ssu72, Tmem240, 1500002C15Rik, Atad3a, Atad3aos, Vwa1, Mrpl20, Aurkaip1, Mxra8os, Dvl1, Ints11, Cptp, Acap3, Pusl1, Gm16008, Ttll10, Gm13648, Plekhn1, Noc2l, Pex1,
Rbm48, Akap9, Cyp51, Fzd1, Cdk14, Cldn12, Steap1, Zfp804b, Adam22, Dbf4, Slc25a40, Abcb1b, Gm5106, Abcb4, Crot, ENSMUSG00000099209, Gm37153, Tmem243, Dmtf1, Elapor2, Gm15734, Sema3a, Sema3e, Pclo, Cacna2d1,
ENSMUSG00000096936, Sema3c, Gnai1, Phtf2, Tmem60, Rsbn1l, A630072M18Rik, Ptpn12, Gsap, Lrrc17, Napepld, Pmpcb, Psmc2, Dnajc2, ENSMUSG00000088359, Gm43566, Nup42, Kcnh2, ENSMUSG00000086769, Cdk5, Slc4a2, Fastk, Abcf2, Chpf2, Smarcd3,
Nub1, Prkag2, 2900005J15Rik, 1700096K18Rik, Dpp6, Paxip1, Rbm33, Rnf32, Lmbr1, ENSMUSG00000097561, Nom1, Mnx1, Ube3c, ENSMUSG00000088150, Tyms, Hadha, Hadhb, Otof, Cenpa, Dpysl5, Mapre3, Tmem214, Agbl5, Ost4, Emilin1,
Khk, Cad, Mpv17, ENSMUSG00000101678, Gtf3c2, Eif2b4, Snx17, Zfp513, Ppm1g, Nrbp1, Gm9970, Krtcap3, Ift172, Zfp512, ENSMUSG00000106950, Rbks, Babam2, Ppp1cb, Gm43312, Gm43852, Pisd, Prr14l, Ywhah, Ctbp1, Maea,
Fam53a, ENSMUSG00000097271, Tmem129, Tacc3, Fgfr3, Letm1, Nsd2, Nelfa, Poln, Haus3, Mxd4, Slc75a1, Htt, Hgfac, Lrpap1, Ablim2, H2af-ps1, Sorcs2, Grpel1, 2210406O10Rik, Tada2b, Cfap184, Tbc1d14, D5Ertd579e, Mrfap1,
Man2b2, Jakmip1, Crmp1, Gm40289, Stx18, Slc2a9, Zfp518b, ENSMUSG00000087845, Hs3st1, Bod1l, Gm43020, Cc2d2a, Fbxl5, Gm43182, Gm43184, Gm43183, Prom1, ENSMUSG00000072962, Tapt1, Gm42984, Qdpr, Lap3, Med28, Ncapg, 1600023N17Rik,
Lcorl, ENSMUSG00000105459, ENSMUSG00000029089, Gm43177, Dhx15, 9230114K14Rik, C130083M11Rik, 8030423F21Rik, Sepsecs, Anapc4, ENSMUSG00000077316, Smim20, Tbc1d19, Stim2, Gm42486, Pgcka1, Tbc1d1, Klf3, Ugdh, Ube2k, Pds5a, Gm42646, Gm43004, 9130230L23Rik, Rbm47,
ENSMUSG00000106706, Apbb2, Uchl1, Uchl1os, Limch1, Kctd8, ENSMUSG00000093129, Atp10d, Slc10a4-ps, Slc10a4, Ociad1, Dcun1d4, Sgcb, Gm43799, 1700019F05Rik, Snora26, Dancr, Gm43416, Fip1l1, Chic2, Gm43102, Tmem165, Clock, Gm7467, Cep135,
Aasdh, Ppat, Paics, Hopx, ENSMUSG00000087541, Polr2b, Noa1, Igfbp7, Gm43594, Utp3, Rufy3, Grsf1, Dck, Gm9958, Ankrd17, Rassf6, G3bp2, Uso1, Naaa, Sdad1, Nup54, Scarb2, Stbd1, Sowahb, Septin11,
Gm43173, 2010109A12Rik, Ccni, Ccng2, Bmp2k, Gm9484, Paqr3, Gm35394, 4930522N08Rik, Hnrnpd, Tmem150c, Sec31a, Lin54, Coq2, Hpse, Cds1, Arhgap24, Gm18702, 1700016H13Rik, Nudt9, Gm43545, Gm43333, Thoc2l, Lrrc8b, Lrrc8c,
Cdc7, Ephx4, Gm42902, Btbd8, Gm26692, ENSMUSG00000105421, Mtf2, Dr1, Tmem175, Gak, Chfr, Golga3, ENSMUSG00000086247, Pgam5, Pole, Pxmp2, Galnt9, Ep400, Gm15559, Tfip11, Srrd, Hps4, Sez6l, Grk3, Crybb3,
Lhfpl7, Sgsm1, Ficd, Sart3, Iscu, Svop, Usp30, Alkbh2, Ung, Kctd10, Ube3b, Mmab, Mvk, Fam222a, Gltp, Tchp, Ankrd13a, 4930515G01Rik, Gm57857, Gm9936, Oasl1, Gm13822, 2210016L21Rik, ENSMUSG00000086054, Hnf1aos2,
Sppl3, Acads, Pop5, Rnf10, Coq5, Dynll1, ENSMUSG00000086368, Srsf9, Triap1, Gatc, ENSMUSG00000094377, ENSMUSG00000096243, Pxn, Rplp0, Rab35, 1110006O24Rik, Bicdl1, Prkab1, Ccdc60, Srrm4, Suds3, ENSMUSG00000086047, Taok3, Vsig10, ENSMUSG00000072688,
Wsb2, Rfc5, ENSMUSG00000086075, Fbxw8, Med13l, Gm43275, 1700081H04Rik, Rbm19, Plbd2, Slc8b1, Drc10, Tpcn1, Rasal1, Gm15749, Oas1c, Oas1b, Hectd4, Trafd1, Gm42020, Tmem116, Erp29, Mapkapk5, Adam1a, Gm42878, Aldh2,
Gm42879, Acad12, Acad10, Brap, Sh2b3, Cux2, Tctn1, Pptc7, Arpc3, Ift81, P2rx4, Camkk2, Gm43684, Orai1, ENSMUSG00000106555, Gm43412, Rhof, Gm38102, AI480526, Setd1b, Psmd9, Gm15747, Gm42907, Diablo, Vps33a,
Clip1, Gm43797, Gm42651, Hcar1, Denr, Ccdc62, Gm37939, Abcb9, Ogfod2, ENSMUSG00000085433, Pitpnm2, Kmt5a, Snrnp35, Tmed2, Tctn2, Ccdc92, Zfp664, Gm42838, Ncor2, Gm42633, Scarb1, Ubc, Gm10382, Bri3bp, Aacs,
Gm42952, 1700081B01Rik, Slc15a4, Gm43474, Glt1d1, Rimbp2, Ran, Sfswap, ENSMUSG00000104873, Nipsnap2, Chchd2, Gusb, Crcp, Asl, Tpst1, Kctd7, Rabgef1, Tmem248, Gm6598, Auts2, Gm43483, 4930563F08Rik, Rcc1l, B230377A18Rik, Gtf2ird2,
Gtf2i, Eif4h, Limk1, Cldn4, Wbscr25, Vps37d, Tbl2, Bcl7b, Fzd9, Hip1, Rhbdd2, Styxl1, Mdh2, Ywhag, Polr2j, Orai2, Prkrip1, Sh2b2, Cux1, 4933404O12Rik, Fis1, Srrt, Epo, Gnb2, ENSMUSG00000090873,
Actl6b, ENSMUSG00000029720, Fbxo24, Lrch4, Agfg2, Nyap1, Spacdr, Zscan21, Zfp113, Cnpy4, Taf6, Mblac1, Lamtor4, Zfp157, Zfp68, Gm42815, A430033K04Rik, Foxl3, Pdgfa, 6330403L08Rik, Dnaaf5, ENSMUSG00000086873, Sun1, Get4, Cox19,
Gpr146, Ints1, Psmg3, Gm26938, Mad1l1, Snx8, Iqce, Brat1, ENSMUSG00000104683, Sdk1, Ap5z1, Wipi2, Slc29a4, ENSMUSG00000097559, Fbxl18, Actb, Zfp12, Zfp316, BC030343, Zdhhc4, ENSMUSG00000089889, Kdelr2, Gm20635, Daglb, Rac1,
Fam220a, Smim10l3, Eif2ak1, Baiap2l1, Dmrt1i, Nptx2, Tmem130, Trrap, Smurf1, Arpc1a, Atp5mf, Rnf6, Cdk8, Wasf3, Usp12, ENSMUSG00000104845, Rpl21, Plut, Cdx2, Gm43460, Pan3, Pomp, Slc46a3, Slc7a1, Ubl3,
ENSMUSG00000106899, ENSMUSG00000107098, Katnal1, Gm15409, ENSMUSG00000108207, Gm42791, 5930430L01Rik, Gm15408, Hmgb1, Hsph1, B3glct, Fry, Gm23641, Kl, Rfc3, Vps50, Gng11, Bet1, 1700019G24Rik, Sem1, Sdhaf3, Gm26774, C1galt1, Mios, Rpa3,
Gm45062, Nxph1, Tmem168, Samtor, Tes, Gm15473, St7, ENSMUSG00000098525, ENSMUSG00000098567, ENSMUSG00000098874, Lsm8, ENSMUSG00000106874, Fam3c, Ptprz1, Ndufa5, Asb15, ENSMUSG00000043340, Gm42547, Zfp800, Gcc1, Arf5, Snd1, Hilpda, Calu, Tspan33,
Strip2, Ube2h, 1700095J07Rik, Klhdc10, Cpa2, Cep41, Copg2, ENSMUSG00000085321, Lncpint, 2210408F21Rik, Mkln1, Mkln1os, Gm43154, Chchd3, Exoc4, Bpgm, ENSMUSG00000060411, Agbl3, Nup205, ENSMUSG00000095986, Mtpn, Trim24, D630045J12Rik, Zc3hav1, Ift56,
Luc7l2, Klrg2, Tbxas1, Hipk2, Parp12, 4930599N23Rik, Mkrn1, Gm10244, Dennd2a, Adck2, Ndufb2, Gm16272, Tmem178b, Gm26833, Agk, Ssbp1, Trbv31, Sval2, Zyx, Gm44284, Tcaf1, Or2f2, Tpk1, Zfp786, Zfp398,
Zfp212, Zfp777, ENSMUSG00000092928, Zfp746, Zfp467, Zfp862-ps, Lrrc61, Repin1, Gm44965, Tmem176a, Tmem176b, Ccdc126, Fam221a, Pals2, Gsdme, Cycs, 5430402O13Rik, Mir148a, Snx10, Skap2, Gm44077, Evx1, Hibadh, Tax1bp1, Gm43966,
Jazf1, 9130019P16Rik, Wipf3, Plekha8, Mturn, Gm28402, Znrf2, Nod1, Ggct, Gars1, Pde1c, Lsm5, Fkbp9, Nap1l5, Gprin3, Snca, Ccser1, ENSMUSG00000097924, Hpgds, Mad2l1, Gng12, ENSMUSG00000053442, Serbp1, Igkv6-25, Rpia,
Thnsl2, Rmnd5a, Kdm3a, Immt, Gm44771, Polr1a, Ptcd3, Tmem150a, Retsat, Elmod3, Tgoln1, Suclg1, Gm44235, Ctnna2, Mrpl19, Pole4, Tlx2, Pcgf1, Mrpl53, ENSMUSG00000087578, Mogs, Ino80b, Rtkn, Dctn1, Gm43890,
Mthfd2, Bola3, Vax2, Vax2os, Tex261, Nagk, Zfp638, Cyp26b1, Gm44011, Sfxn5, Cct7, Pradc1, Alms1, Tprkb, Nat8f1, Add2, Gm44089, Tgfa, Pcyox1, C87436, ENSMUSG00000101655, Pcbp1, Gm44292, Gmcl1, Gm44036,
Anxa4, Aak1, 2610306M01Rik, Nfu1, Gfpt1, Prokr1, Rab43, Hmces, Gm26636, Gm5577, H1f10, ENSMUSG00000106591, Rab7, Eefsec, ENSMUSG00000107561, Sec61a1, Gm44430, Gm43937, Gm15612, Tpra1, Txnrd3, Gm20426, Vmn1r-ps34, Klf15, Nup210,
Hdac11, Tmem43, Chchd4, Nr2c2, Mrps25, Rbsn, Prickle2, ENSMUSG00000045095, Slc25a26, Lrig1, Kbtbd8, ENSMUSG00000085413, Eogt, Gm44065, Tmf1, Uba3, Arl6ip5, Frmd4b, Mitf, Foxp1, Gm20696, Eif4e3, Gm43948, Cntn4, Trnt1,
Lrrn1, Rpl36-ps12, Arl8b, Edem1, ENSMUSG00000100219, Oxtr, Setd5, Gt(ROSA)26Sor, Mtmr14, Brpf1, Gm43935, Tada3, Arpc4, Jagn1, Il17rc, Creld1, Prrt3, Emc3, Fancd2, Brk1, Irak2, Sec13, Atg7, Tamm41, Syn2,
ENSMUSG00000097486, Tsen2, Raf1, ENSMUSG00000107994, Tmem40, Cand2, Rpl32, Snora7a, Tmcc1, Zfand4, Gm44103, Zfp422, Depp1, Rassf4, Gm45083, Zfp637, Hnrnpf, Gm43863, Csgalnact2, Ret, Zfp248, Zfp9, Adipor2, Fbxl14, Ccdc77,
Tmem121b, Hdhd5, Gm44124, Bcl2l13, Bid, Gm44014, Tuba8, Usp18, Gm44148, Iqsec3, M6pr, Phc1, Aicda, Gm16556, Apobec1, Foxj2, Gm26826, Necap1, Clstn3, C1rl, Phb2, Emg1, Spsb2, Tpi1, Cdca3,
Usp5, Mlf2, Zfp384, Ing4, Gm44597, Gapdh, Mrpl51, Ncapd2, ENSMUSG00000030337, Plekhg6, Cd9, ENSMUSG00000101162, Ndufa9, Rad51ap1, Ferry3, ENSMUSG00000107946, Gm44000, Clec2d, 2310001H17Rik, Gm47861, Smim10l1, Lrp6, Borcs5, Gpr19, 2810454H06Rik,
Apold1, H2aj, ENSMUSG00000105415, Wbp11, BC049715, Strap, Pik3c2g, Etnk1, Etfrf1, Dnai7, Gm43909, Sspn, Fgfr1op2, Ints13, Med21, Mrps35, Ergic2, 4732416N19Rik, ENSMUSG00000108148, Dennd5b, Resf1, Bicd1, Myadm, Cacng7, ENSMUSG00000107985,
Ndufa3, Oscar, Tfpt, Prpf31, Tsen34, Mboat7, Leng9, Gm15494, Gm15873, Dnaaf3, Ppp6r1, Gm44878, Hspbp1, Kmt5c, Tmem238, Rpl28, Zfp628, Nat14, Zfp524, Fiz1, Gm44973, Rasl2-9, Zfp444, Or6z6, Peg3,
Usp29, ENSMUSG00000098657, Zfp954, Gm44697, Clcn4, Mir5620, Zik1, Zfp551, Zscan18, Zfp329, Zfp110, Zscan22, 1810019N24Rik, Zfp446, Zbtb45, Trim28, Nop53, ENSMUSG00000093249, Bicra, Dhx34, Inafm1, Ccdc9, Sae1, Zc3h4, Arhgap35,
Gm44589, Slc1a5, Strn4, Fkrp, Prkd2, Calm3, Ppp5c, Hif3a, Irf2bp1, Sympk, Foxa3, Fbxo46, Eml2, Gm25134, Vasp, Trappc6a, Bloc1s3, Gemin7, Zfp296, Clptm1, Gm16174, Zfp180, Zfp235, Zfp114, Zfp109,
Zfp93, Zfp61, Smg9, Rps19, Arhgef1, Grik5, Dedd2, ENSMUSG00000108523, Erf, Pafah1b3, Lipe, 4732471J01Rik, Bckdha, Exosc5, Ccdc97, Hnrnpul1, Snrpa, Actmap, Shkbp1, Sptbn4, Blvrb, Sertad1, Prx, ENSMUSG00000087371, Pld3,
2310022A10Rik, Map3k10, Zfp974, Eid2, Eid2b, Dll3, Rps16, ENSMUSG00000077711, Zfp36, Gm44710, Samd4b, Pak4, Fbxo27, Fbxo17, Sirt2, Nfkbib, Actn4, Map4k1, Eif3k, Fam98c, ENSMUSG00000099098, Ggn, Yif1b, Spint2, Sipa1l3,
Zfp790, Zfp420, Zfp568, Zfp14, Gm26920, Zfp566, Zfp382, Zfp146, Gm5113, Capns1, Alkbh6, E130208F15Rik, Nfkbid, Arhgap33, Proser3, Lin37, Zbtb32, Rbm42, Haus5, Gm21982, Ffar2, Usf2, Gm17077, ENSMUSG00000097750, Gramd1a,
Uba2, Pdcd2l, Gpi1, Garre1, Lsm14a, ENSMUSG00000108732, Kctd15, Gm12781, Cebpa, Gm45091, Rhpn2, Cep89, Faap24, Nudt19, ENSMUSG00000097509, Dpy19l3, Zfp507, E130304I02Rik, Gm38340, Gm30684, Ccne1, Plekhf1, Pop4, Gm28453, Zfp939,
ENSMUSG00000046372, AI987944, Gm17102, Zfp976, Zfp975, Zfp715, Zfp719, 1700028J19Rik, 2410002F23Rik, Gm28496, Syt3, Emc10, Garin5a, Kcnc3, ENSMUSG00000109491, Myh14, Atf5, ENSMUSG00000074141, Nup62, Akt1s1, Tbc1d17, Mir707, Pnkp, Med25, Fuz,
Ap2a1, Irf3, Bcl2l12, Rpl13a, Gm45713, Flt3l, Pih1d1, Aldh16a1, Trpm4, Ppfia3, Mtag2, Gm45619, Gys1, Ruvbl2, Bax, Plekha4, Ppp1r15a, Fgf21, Fut1, Dbp, Sphk2, Rpl18, Tmem143, Syngr4, Kcnj11,
Gm45487, Abcc8, Ush1c, Sergef, Tph1, Gtf2h1, Hps5, Tsg101, Misfa, Tmem86a, Gm45474, Zdhhc13, ENSMUSG00000109203, Gm37613, Nav2, Slc6a5, Gm45235, Fancf, Cyfip1, Herc2, Gm34121, Gabrb3, Atp10a, Ube3a, ENSMUSG00000093170,
Mir344, Otud7a, 4930554H23Rik, Gm44718, Gm27252, Fan1, Mphosph10, Mcee, Nsmce3, Gm44794, Tjp1, Tars3, Tm2d3, Pcsk6, Gm20684, Selenos, Gm45081, Adamts17, Mef2a, Lrrc28, Synm, Gm45102, Igf1r, Arrdc4, ENSMUSG00000108427,
ENSMUSG00000108778, Gm44686, Chaserr, Fam174b, ENSMUSG00000091890, Gm7580, Slco3a1, Sv2b, 1500012K07Rik, Akap13, AU020206, Klhl25, Mir7-2, Abhd2, ENSMUSG00000108387, Polg, ENSMUSG00000108599, Rhcg, Ticrr, Mesp2, Arpin, Idh2, Sema4b, Cib1, Gdpgp1,
Vps33b, Prc1, Hddc3, Gm15544, Crtc3, Wdr73, Gm45718, Pde8a, Ap3b2, Whamm, 3110040N11Rik, Gm45845, Gm45016, Tm6sf1, Hdgfl3, Efl1, Saxo2, Mex3b, ENSMUSG00000109383, Tlnrd1, Cemip, Abhd17c, ENSMUSG00000097016, Ctxnd1, Fah,
Tmem135, Gm44995, Prss23, Me3, ENSMUSG00000092071, Ccdc89, Tmem126b, Dlg2, Gm45159, Gm45161, Ccdc90b, Pcf11, Ddias, Prcp, ENSMUSG00000108532, Gm15412, Nars2, C230038L03Rik, Usp35, Kctd21, Rsf1, Aamdc, Clns1a, Rsf1os2, Aqp11,
Pak1, Acer3, Lrrc32, Emsy, ENSMUSG00000109149, Wnt11, Uvrag, Gm45185, Dgat2, Gm26705, Rps3, Snord15a, Neu3, ENSMUSG00000109002, Pold3, Lipt2, P4ha3, Ucp2, Coa4, Rab6a, Mrpl48, Plekhb1, P2ry2, Atg16l2, Stard10,
ENSMUSG00000110239, Clpb, Lamtor1, Tomt, Lrrc51, Numa1, Art5, Pgap2, Nup98, Rhog, Rrm1, Trim68, Or52ab2, Fhip1b, Gm45885, Smpd1, Trim3, Arfip2, ENSMUSG00000089847, Gm45799, Dnhd1, Rrp8, Ilk, Syt9, Ric3,
Lmo1, Akip1, Tmem9b, 4930431P19Rik, Dennd5a, Tmem41b, Ipo7, Zfp143, ENSMUSG00000073867, Wee1, Swap70, Lyve1, Eif4g2, Zbed5-ps, Galnt18, Usp47, Mical2, Parva, ENSMUSG00000085049, ENSMUSG00000085945, Rassf10, Btbd10, Far1, Rras2, Copb1,
Pde3b, 4933406I18Rik, Plekha7, Pik3c2a, ENSMUSG00000108461, Nucb2, Gm45153, Syt17, Gde1, Ccp110, Knop1, Iqck, Thumpd1, Rexo5, Eri2, Lyrm1, Dcun1d3, Abca14, Uqcrc2, Gm45112, Mosmo, ENSMUSG00000097343, Eef2k, Slc68a2, Cdr2,
Mettl9, ENSMUSG00000053358, 1700025J12Rik, 4933432K03Rik, ENSMUSG00000053081, Usp31, Cog7, Gm44987, Ndufab1, Dctn5, Palb2, Prkcb, Rbbp6, ENSMUSG00000108452, Tnrc6a, Arhgap17, Zkscan2, Kdm8, Nsmce1, Il4ra, Xpo6, Spns1, Nfatc2ip, Gm45141, Rabep2,
Sh2b1, Cln3, Il27, Mapk3, Aldoa, Gm57854, Tlcd3b, Fimp1, Ino80e, Hirip3, Taok2, Tmem219, Sez6l2, Asphd1, Cdipt, Cdiptos, Pagr1a, Pagr1b, Cd2bp2, Zfp768, Zfp688, Prr14, Rnf40, Cfap119, Zfp629,
Bcl7c, Mir762, Fbxl19, Orai3, Setd1a, Zfp668, Gm21974, Vkorc1, Bckdk, Fus, Armc5, Zfp696, Tial1, Gm32816, Bag3, Inpp5f, Gm43580, Mcmbp, Wdr11, Fgfr2, Ate1, Nsmce4a, ENSMUSG00000109225, Plekha1, ENSMUSG00000086108,
Acadsb, Ikzf5, Fam53b, Eef1akmt2, Ctbp2, Dhx32, Fank1, Clrn3, Mki67, Gm10578, Glrx3, Ppp2r2d, Mapk1ip1, Bnip3, Lrrc27, Stk32c, Gm45328, Inpp5a, Nkx6-2, Cfap46, Spef1l, Zfp511, Tubgcp2, Caly, Mtg1,
Or13a19, Or13a24, Bet1l, Ric8a, Gm45785, Pgghg, B4galnt4, Sigirr, Ptdss2, Hras, Lrrc56, Rassf7, Phrf1, Cdhr5, Sct, Taldo1, Gatd1, Cend1, Slc25a22, Pidd1, Rplp2, Ap2a2, Brsk2, Mob2, Krtap5-1,
Mrpl23, Igf2, Cd81, R74862, Kcnq1ot1, Nap1l4, Cars1, ENSMUSG00000086828, Osbpl5, Dhcr7, Cttn, Gm14376, Ppfia1, Fadd, LTO1, Bc1, Insr, Pex11g, Camsap3, Map2k7, Gm49320, Cers4, Shcbp1, Gm44761, Lig4,
ENSMUSG00000109258, 3930402G23Rik, Irs2, ENSMUSG00000085573, Naxd, Ing1, Ankrd10, Mir7238, Mcf2l, Mir9768, Cul4a, Pcid2, Lamp1, Grtp1, ENSMUSG00000099338, Slc9d1, Dcun1d2, ENSMUSG00000107742, Upf3a, Champ1, Coprs, Fbxo25, Tdrp, Erich1, ENSMUSG00000074461,
Arhgef10, Mcph1, Gm10060, 6820431F20Rik, 2610005L07Rik, Defb1, Ckap2, Vps36, Slc25a15, 1810012K16Rik, Smim19, Slc20a2, Ap3m2, ENSMUSG00000054822, Kat6a, Gins4, Gm26714, Adam9, Tm2d2, Plekha2, ENSMUSG00000110148, Tacc1, Gm39147, Letm2, ENSMUSG00000043794,
Nsd3, Plpp5, Ddhd2, Gm17484, Ash2l, Kcnu1, Pomk, Rnf170, Hook3, Gm45692, Gm45307, Zfp703, Erlin2, Plpbp, ENSMUSG00000091154, Brf2, Unc5d, Tti2, Snord13, Gm8168, Wrn, Purg, Gsr, Smim18, Rbpms,
Dctn6, Saraf, Tnks, ENSMUSG00000054247, Eri1, Mfhas1, Gm38414, Lonrf1, AI429214, Sgcz, ENSMUSG00000110236, Fgf20, Micu3, Mir7666, Vps37a, Cnot7, Mtmr7, B430010I23Rik, Frg1, Mtnr1a, Gm45753, Tlr3, Gm45542, Pdlim3, Ccdc110,
Ufsp2, Cfap96, Gm8575, Acsl1, Irf2, Gm16675, Rwdd4a, Trappc11, Ing2, ENSMUSG00000074357, Cdkn2aip, Dctd, Tenm3, ENSMUSG00000100706, Aga, Neil3, Asb5, Sap30, Hmgb2, Aadat, ENSMUSG00000109930, Hpf1, Sh3rf1, Palld, Msmo1,
Klhl2, Tma16, Gm22018, Psd3, Atp6v1b2, Slc18a1, Lzts1, Zfp868, Gmip, Lpar2, Pbx4, Ndufa13, Yjefn3, Gatad2a, Sugp1, Mau2, Hapln4, Borcs8, Rfxank, ENSMUSG00000079033, Slc25a42, Armc6, Sugp2, ENSMUSG00000087408, ENSMUSG00000110052,
Rex1bd, Ssbp4, Pgpep1, Lsm4, Pde4c, Ifi30, ENSMUSG00000110575, Arrdc2, Kcnn1, ENSMUSG00000020887, Ccdc124, Map1s, Myo9b, Haus8, Use1, Ocel1, Nr2f6, Ankle1, Dda1, Slc27a1, Unc13a, Fcho1, Zfp709, Zfp617, Zfp961,
Fam32a, Cherp, Slc35e1, ENSMUSG00000097000, Med26, Smim7, Hmgxb4, Tom1, Gm45822, Nr3c2, ENSMUSG00000074235, Slc10a7, Rbmxl1, Lsm6, Mmaa, ENSMUSG00000097174, Smad1, Smarca5, Rnf150, Ndufb7, Gipc1, Ddx39a, Gm45778, Misp3, Mir1199,
Rfx1, C330011M18Rik, Brme1, Cc2d1a, Gm37352, Zswim4, Mri1, Ier2, Nfix, Rad23a, Calr, ENSMUSG00000087685, Farsa, Gcdh, Mast1, Prdx2, Rnaseh2a, Thsd8, Junb, Fbxw9, A230103J11Rik, Dhps, Zfp791, 4921524J17Rik, 1700051O22Rik,
Gpt2, Dnaja2, Neto2, Mir8109, Itfg1, Phkb, Siah1a, ENSMUSG00000074178, N4bp1, ENSMUSG00000098434, Cbln1, Gm2694, Tent4b, Brd7, Sall1, Gm45640, Gm6658, Crnde, Gm45909, Gnao1, Gm30606, Bbs2, Mt3, Mt1, Gm15890,
Arl2bp, Cx3cl1, Ciapin1, Coq9, Polr2c, Adgrg1, Katnb1, Gm31036, Usb1, Zfp319, Csnk2a2, Setd6, Cnot1, 4930513N10Rik, Gm19232, Gm39234, Dync1li2, ENSMUSG00000110630, Terb1, Cbfb, Hsf4, Nol3, Matcap1, ENSMUSG00000110611, E2f4,
Fhod1, Slc9a5, Lrrc36, Ripor1, Agrp, Gm5914, Pard6a, Acd, Enkd1, 4933405L10Rik, Gfod2, Cenpt, Thap11, Edc4, Dus2, Ddx28, Nfatc3, Esrp2, 1810019D21Rik, Zfp90, ENSMUSG00000054069, ENSMUSG00000060019, Cdh1, Utp4, Chtf8,
Derpc, Vps4a, Gm16208, Pdf, Cog8, Nip7, Terf2, Mir7075, Nfat5, Psmd7, Dhodh, Zfp821, Atxn1l, Hydin, ENSMUSG00000097409, Vac14, Fa2h, Wdr59, Znrf1, Zfp1, Cfdp1, Tmem170, Wwox, Maf, ENSMUSG00000110476,
Cmc2, Cenpn, Atmin, 1700030J22Rik, Gcsh, Bco1, Gan, Hsbp1, Mbtps1, Dnaaf1, Hsdl1, Taf1c, Meak7, Crispld2, 6430548M08Rik, Cibar2, A330074K22Rik, Gse1, Mir7687, Cox4i1, Emc8, Gm27021, Zcchc14, Klhdc4, ENSMUSG00000077421,
ENSMUSG00000097812, Banp, Gm27011, Zfpm1, Zc3h18, Snai3, ENSMUSG00000110523, Acsf3, Gm39271, Ankrd11, 2810013P06Rik, Spg7, Vps9d1, Zfp276, Fanca, Tcf25, Tubb3, Def8, Afg3l1, Drc4, Rhou, Nup133, Gm45890, Abcb10, Taf5l,
Pgbd5, Cog2, 2310022B05Rik, Arv1, Ttc13, Fam89a, Trim67, Fsaf1, Gnpat, Egln1, Gm16237, Sipa1l2, Tarbp1, Gm45805, Gm26397, Tomm20, Pard3, Itgb1, Zfp1006, Alkbh8, Gria4, Pdgfd, Dync2h1, Dcun1d5, Tmem123,
Birc2, Cep126, Mtmr2, Cep57, Fam76b, Gm47564, Sesn3, Endod1, Mre11a, Ankrd49, Med17, Bkgd, Taf1d, Smco4, Zfp560, ENSMUSG00000110910, Zfp26, Zfp426, Zfp266, Fbxl12os, Gm48069, Fbxl12, Ubl5, Pin1, Mrpl4,
Raver1, ENSMUSG00000086016, ENSMUSG00000111497, Cdc37, Pde4a, Keap1, Kri1, Ilf3, Qtrt1, Gm16853, Yipf2, Timm29, Ldlr, ENSMUSG00000097155, Kank2, Rab3d, Ccdc159, Tmem205, Swsap1, Rgl3, Zfp809, Zfp599, Gm39307, Gm17545, Rp9,
Dpy19l1, Gm47772, Herpud2, Gm29642, Septin7, Eepd1, Igsf9b, Snx19, ENSMUSG00000111109, Zbtb44, ENSMUSG00000111673, Prdm10, 4930517E14Rik, Nfrkb, Tirap, Rpusd4, Sir2l1, Cdon, Gm25630, Ddx25, Pus3, Chek1, Pknox2, Slc37a2, Gm48081,
Robo3, Msantd2, Siae, Spa17, Or10d5, Or10s1, Scn3b, ENSMUSG00000087047, Gramd1b, ENSMUSG00000111504, Hspa8, Ubash3b, Sc5d, Tbcel, A030010E16Rik, Nectin1, Usp2, Cbl, Abcg4, Hinfp, C2cd2l, Hyou1, ENSMUSG00000111088, Slc37a4, Rps25,
Trappc4, Cenatac, Gm47232, Ddx6, Arcn1, Ift46, Kmt2a, ENSMUSG00000110773, Fxyd6, Bace1, Pcsk7, Rnf214, Pafah1b2, Bud13, 4931429L15Rik, 4930448E22Rik, Gm47161, Cadm1, Gm47198, Gm5617, Rbm7, Zw10, ENSMUSG00000105991, Ttc12, Ncam1,
Gm8907, Pts, Gm47077, Dlat, 2310030G06Rik, Fdxacb1, Cfap68, Alg9, Ppp2r1b, Sik2, Pou2af2, Rdx, Zc3h12c, Npat, Atm, Cul5, Gm16124, Sh2d7, Dnaja4, Skic8, Chrnb4, Ube2q2, Fbxo22, Nrg4, Tmem266,
Rcn2, Tspan3, Lingo1, Snx33, Snupn, Ptpn9, Sin3a, Neil1, Prmt2ip, Ppcdc, Rpp25, Cox5a, Fam219b, ENSMUSG00000097445, Scamp2, Ulk3, Edc3, Clk3, Stoml1, Cd276, ENSMUSG00000103486, Nptn, Neo1, Adpgk, Hexa,
Celf6, Myo9a, Senp8, Gm20275, Lrrc49, ENSMUSG00000095956, Uaca, Tle3, ENSMUSG00000111232, Coro2b, Fem1b, Calml4, Pias1, ENSMUSG00000094201, Map2k5, 2300009A05Rik, Gm16759, Aagab, Iqch, Map2k1, Tipin, Dis3l, Rab11a, Dennd4a, Ints14,
Hacd3, Dpp8, ENSMUSG00000095892, Parp16, Pdcd7, Oaz2, Trip4, Pclaf, Ppib, Snx1, Herc1, Usp3, Aph1b, Aph1c, Gm17098, Lactb, Tpm1, C2cd4a, Bnip2, Gm28731, Gtf2a2, Ccnb2, Rnf111, Adam10, Zfp280d,
Gm27253, Mns1, Gm27231, Tex9, Rfx7, 4930509E16Rik, Nedd4, Gm44503, Dnaaf4, ENSMUSG00000096559, Pigb, Pigbos1, Atosa, Myo5a, Mapk6, 4933433G15Rik, Tmod2, Scg3, Gm26903, Gclc, Fbxo9, Cilk1, Mto1, Gm17324, Eef1a1,
Gm47430, Cox7a2, Cdc50a, 4930429F24Rik, Senp6, Myo6, Irak1bp1, Phip, Hmgn3, Gm29054, Lca5, Gm37307, Sh3bgrl2, ENSMUSG00000111820, Elovl4, Bckdhb, Gm36278, Tent5a, Ibtk, ENSMUSG00000103715, Tpbg, ENSMUSG00000056031, Ube3d, Dop1a, Rwdd2a,
Pgm3, Snap91, Cep162, Gm28231, Snhg5, 9430037G07Rik, Morf4l1, Tbc1d2b, Plscr4, Plod2, B430319G15Rik, Gm5370, Dipk2a, U2surp, Gm28424, Paqr9, Pcolce2, Gm16127, Trpc1, Atr, 1700065D16Rik, Gk5, Tfdp2, Gm37195, Atp1b3,
Rnf7, Rasa2, Spsb4, Clstn2, Nmnat3, Copb2, ENSMUSG00000051074, Cep70, Gm38327, Armc8, Dbr1, Slc35g2, Stag1, Ppp2r3a, Amotl2, Ryk, Slco2a1, Topbp1, Dnajc13, Gm37563, Mrpl3, Aste1, Nek11, Atp2c1, Pik3r4,
Col6a6, Wdr82, Twf2, Rpl29, Acy1, Abhd14b, Abhd14a, Gpr62, Parp3, Rrp9, Tex264, Rad54l2, Manf, ENSMUSG00000090207, Hemk1, Tmem115, Nprl2, Cyb561d2, Zmynd10, Rassf1, Gnai2, Sema3f, Rbm5, Ip6k1, 4930535L15Rik,
Gmppb, Rnf123, Gpx1, Gm37401, Usp4, Ndufaf3, ENSMUSG00000103103, Mir191, Wdr6, Celsr3, Gm37714, ENSMUSG00000103785, Slc26a6, Shisa5, Cdc25a, Map4, Dhx30, Smarcc1, Ptpn23, Setd2, Ccdc12, Gm42470, Lrrfip2, Gm43236, Pdcd6ip,
Clasp2, Ubp1, Fbxl2, 4930520O04Rik, Crtap, Cnot10, Dync1li1, Cmtm6, Osbpl10, Stt3b, Golga4, Xylb, Wdr48, Gm2449, Slc25a38, Cck, Gm47097, Pomgnt2, ENSMUSG00000111873, Gm47121, Ano10, Abhd5, Gm35549, Zfp445, 1110059G10Rik,
Kif15, Tmem42, Gm9856, Gm49323, Exosc7, Zdhhc3, Lztfl1, ENSMUSG00000110834, Syp, Plp2, Praf2, Tfe3, Kcnd1, Otud5, Pim2, Slc35a2, Pcsk1n, Gm6787, Rbm3, Rbm3os, Xk, Rpgr, Mid1ip1, Bcor, Usp9x,
Cask, Kdm6a, Slc9a7, Rp2, Jade3, Uba1, Cdk16, Syn1, Elk1, Uxt, A230072C01Rik, Wdr44, Dock11, Il13ra1, Pgrmc1, Rpl39, Zbtb33, C1galt1c1, Thoc2, ENSMUSG00000088918, Slc25a14, Rap2c, AW822252, Htatsf1, Rbmx,
Fmr1, ENSMUSG00000098736, Aff2, Gm14705, Tmem185a, Mtmr1, Cd99l2, Vma21, Xlr3a, Gm20455, Idh3g, Ssr4, Emd, Tafazzin, Dnase1l1, Gdi1, Plxna3, Ikbkg, Fam3a, F8, Fundc2, Mtcp1, Brcc3, Cmc4, Vbp1,
Tbl1x, Arx, Pdk3, Zfx, Klhl15, Gspt2, Arhgef9, Amer1, Eda2r, Zmym3, Ogt, Rtl5, Cited1, Gm14858, Nap1l2, Ftx, ENSMUSG00000099126, Zdhhc15, 5530601H04Rik, 5330434G04Rik, Atp7a, Pgk1, Nap1l3, Cstf2, Rpl36a,
Armcx4, B230119M05Rik, Zmat1, Gprasp1, Armcx5, Tceal9, Morf4l2, Rab9b, Tmsb15l, Tmsb15b1, Slc25a53, Rnf128, Morc4, Prps1, Apex2, Tsr2, Fam120c, A230072E10Rik, Tspyl2, Mageh1, 9530051G07Rik, Rragb, Mbtps2, Map3k15, Cdkl5,
Rai2, Gm15201, Rbbp7, Ap1s2, Siah1b, Vegfd, Fancb, Mospd2, Tceanc, ENSMUSG00000087677, Arhgap6
